porphyrin-containing compound biosynthetic process
Aspergillus nidulans FGSC A4, Gene Ontology annotations

The chemical reactions and pathways resulting in the formation of any member of a large group of derivatives or analogs of porphyrin. Porphyrin consists of a ring of four pyrrole nuclei linked each to the next at their alpha positions through a methine group.

Identifier: GO:0006779
Parent terms: is a porphyrin-containing compound metabolic process; is a tetrapyrrole biosynthetic process
Child terms with annotated genes: uroporphyrinogen III biosynthetic process (1); heme biosynthetic process (10)
Aspect: biological process
Evidence codes: IEA electronic annotation

Genes annotated directly: involved in, IEA (4):
ANIA_02733, ANIA_06710, hem13, hem14

Further genes annotated to more specific terms (8):
- ANIA_01403 (porphobilinogen synthase HEM2)
- hemA (5-aminolevulinic acid synthase HemA)
- ANIA_00121 (hydroxymethylbilane synthase hemC)
- cox15 (cytochrome c oxidase assembly protein cox15)
- cox10 (protoheme IX farnesyltransferase)
- ANIA_07752 (ferrochelatase HEM15)
- ANIA_10455 (uroporphyrinogen-III synthase HEM4)
- ANIA_04774 (uroporphyrinogen-III C-methyltransferase)
